DGIdb Drug Targets 2026
Organism: Homo sapiens
Source: Harmonizome
Sets of proteins targeted by drugs by data aggregation

## [3H]NFPS
Genes: SLC6A9

## SATRALIZUMAB
Genes: IL6ST, IL6R, AQP4

## ESMIRTAZAPINE MALEATE
Genes: ADRA2B, ADRA2A, ADRA2C, HTR2C, HRH1, HTR2A

## PIRBUTEROL
Genes: ADRB2

## WS-898
Genes: ABCB1

## ALBENDAZOLE
Genes: HSPB1, TUBB, ATAD5, GMNN, CYP1A2

## PIMETHIXENE MALEATE
Genes: USP1, GMNN, AR

## CPP-115
Genes: ABAT

## BECLANORSEN
Genes: BCL2

## BIIB129
Genes: BTK

## RAFABEGRON
Genes: ADRB3

## CARMOTEROL
Genes: ADRB2

## NITROBLUE TETRAZOLIUM CHLORIDE
Genes: AR

## MBX-8025
Genes: PPARD

## APABETALONE
Genes: BRD3, BRDT, APOA1, BRD2, BRD4

## GSK2334470
Genes: PDPK1, PIK3CA, PTEN, AURKA, AURKB, BRAF

## CALASPARGASE PEGOL
Genes: ASRGL1

## 2-OLEOYL GLYCEROL
Genes: GPR119

## RANIBIZUMAB
Genes: CCT3, ANO2, VEGFA, CXCL8

## INDIGO
Genes: APEX1, NFE2L2, EHMT2

## TENIDAP
A thiophene that has formula C14H9ClN2O3S. (Chemical Entities of Biological Interest Ontology, CHEBI_35847)
Genes: KCNJ4, ALOX5

## GSK933776
Genes: APP

## VEVORISERTIB
Genes: PTEN, AKT1, PIK3CA

## CXCL3
chemokine (C-X-C motif) ligand 3. This antimicrobial gene encodes a member of the CXC subfamily of chemokines. The encoded protein is a secreted growth factor that signals through the G-protein coupled receptor, CXC receptor 2. This protein plays a role in inflammation and as a chemoattractant for neutrophils. [provided by RefSeq, Sep 2014] (NCBI Entrez Gene Database, 2921)
Genes: CXCR2

## CEFDINIR
A cephalosporin compound having 7beta-2-(2-amino-thiazol-4-yl)-2-[(Z)-hydroxyimino]-acetylamino- and 3-vinyl side groups. (Chemical Entities of Biological Interest Ontology, CHEBI_3485)
Genes: ACP1, HLA-A, CTDSP1, SUMO1, KDM4A

## FLTCHAAR
Genes: C3AR1

## FORODESINE
Genes: PNP

## BTK INHIBITOR
Genes: BTK

## FPRL1-INHIBITOR PROTEIN
Genes: FPR2

## BATILOL
Genes: AR

